schwannomatosis
Mus musculus, Alliance of Genome Resources disease annotations

A RASopathy characterized by the development of schwannomas or hybrid nerve sheath tumors.

Identifier: DOID:3204
Synonyms: congenital cutaneous neurilemmomatosis; neurilemmomatosis; neurinomatosis; SWN
Parent terms: is a RASopathy; is a neurilemmoma; is a neurofibromatosis
Child terms with annotated genes: schwannomatosis 1 (1); schwannomatosis 2 (1); vestibular schwannomatosis (3)
Evidence codes: IEA electronic annotation

Associated genes (3):
- Coq6 (coenzyme Q6 monooxygenase): implicated via orthology, IEA based on COQ6 (Sce)
- Lztr1 (leucine-zipper-like transcriptional regulator, 1): implicated via orthology, IEA based on LZTR1 (Hsa)
- Smarcb1 (SWI/SNF related BAF chromatin remodeling complex subunit B1): implicated via orthology, IEA based on SMARCB1 (Hsa)

Further genes annotated to more specific terms (2):
Vegfa, Nf2
